GO term: lactose binding
Species: Bos taurus
Database: Gene Ontology annotations
Description: Binding to lactose, a disaccharide of glucose and galactose, the carbohydrate of milk.
Identifier: GO:0030395
Parent terms: is a disaccharide binding
Aspect: molecular function
Evidence codes: IBA biological aspect of ancestor; IEA electronic annotation

Genes annotated directly (2):
- LGALS1 (galectin 1): enables, IBA
- LGALS12 (galectin 12): enables, IBA; IEA
